Organism: Mus musculus
Source: Enrichr library MGI Mammalian Phenotype Level 4 2024
Set type: genes associated with a phenotype
Resource: http://www.informatics.jax.org/

Genes (11):
- Atad3a (ATPase family, AAA domain containing 3A)
- Bptf (bromodomain PHD finger transcription factor)
- Ctnnb1 (catenin beta 1)
- Cyp26b1 (cytochrome P450, family 26, subfamily b, polypeptide 1)
- Foxd3 (forkhead box D3)
- Mapk1 (mitogen-activated protein kinase 1)
- Arc (activity regulated cytoskeletal-associated protein)
- Pbx1 (pre B cell leukemia homeobox 1)
- Prkci (protein kinase C, iota)
- Smad2 (SMAD family member 2)
- Smad4 (SMAD family member 4)

Gene list: Abnormal Proximal-Distal Axis Patterning MP:0001705
